GO term: URM1 activating enzyme activity
Species: Homo sapiens
Database: Gene Ontology annotations
Description: Catalysis of the activation of the small ubiquitin-related modifier URM1, through the formation of an ATP-dependent high-energy thiolester bond.
Identifier: GO:0042292
Parent terms: is a ubiquitin-like modifier activating enzyme activity
Aspect: molecular function
Evidence codes: IBA biological aspect of ancestor; IDA direct assay

Genes annotated directly (1):
- MOCS3 (molybdenum cofactor synthesis 3): enables, IDA PMID:19017811; IBA
